# ICD10:I27

Organism: Homo sapiens
Source: DISEASES (Jensen lab), knowledge channel; confidence from 1 to 5

Genes annotated directly: confidence 5, MedlinePlus (10):
- ACVRL1 (activin A receptor like type 1)
- BMPR1B (bone morphogenetic protein receptor type 1B)
- BMPR2 (bone morphogenetic protein receptor type 2)
- CAV1 (caveolin 1)
- CBLN2 (cerebellin 2 precursor)
- EIF2AK4 (eukaryotic translation initiation factor 2 alpha kinase 4)
- ENG (endoglin)
- KCNA5 (potassium voltage-gated channel subfamily A member 5)
- KCNK3 (potassium two pore domain channel subfamily K member 3)
- SMAD9 (SMAD family member 9)
